sulfur amino acid transport
Saccharomyces cerevisiae S288C, Gene Ontology annotations

The directed movement of amino acids containing sulfur (cystine, methionine and their derivatives) into, out of or within a cell, or between cells, by means of some agent such as a transporter or pore.

Identifier: GO:0000101
Synonyms: sulphur amino acid transport
Parent terms: is a carboxylic acid transport; is a nitrogen compound transport; is a sulfur compound transport
Child terms with annotated genes: L-cystine transport (1); methionine transport (2); L-cysteine transport (2)
Aspect: biological process
Evidence codes: IMP mutant phenotype

Genes annotated directly (1):
- MUP1 (Mup1p): involved in, IMP PMID:8893857

Further genes annotated to more specific terms (3):
- ERS1 (cystinosin-like protein ERS1)
- MUP3 (Mup3p)
- YCT1 (Yct1p)
